# GW627512B

Organism: Homo sapiens
Source: DSigDB
Evidence: kinase inhibitor profiling, GSK panel

Targets (2):
- FLT3 (fms related receptor tyrosine kinase 3): 9.15% of control activity at 1uM
- KIT (KIT proto-oncogene, receptor tyrosine kinase): 14.59% of control activity at 0.1uM; 1.29% of control activity at 1uM; 5.15% of control activity at 1uM
